Disease: punctate palmoplantar keratoderma type I
Species: Mus musculus
Database: Alliance of Genome Resources disease annotations
Description: A punctate palmoplantar keratoderma that is characterized by multiple hyperkeratotic centrally indented papules that develop in early adolescence or later and are irregularly distributed on the palms and soles.
Identifier: DOID:0080214
Synonyms: Buschke Fischer Brauer syndrome; keratodermia palmoplantaris papulosa, Buschke-Fischer-Brauer type; keratosis palmoplantaris papulosa; KPPP1; PPKP1; PPKP1A
Parent terms: is a punctate palmoplantar keratoderma
Evidence codes: IEA electronic annotation

Associated genes (1):
- Aagab (alpha- and gamma-adaptin binding protein): implicated via orthology, IEA based on AAGAB (Hsa)
